Organism: Homo sapiens
Source: miEAA, NPInter mature

microRNAs (1):
- hsa-miR-375-3p

microRNA set: RP11-775D22.3
